Organism: Xenopus laevis
Source: Gene Ontology annotations
Aspect: molecular function
Evidence codes: IEA electronic annotation; ISS sequence or structural similarity

Genes annotated directly (2):
- phactr4.L: enables, ISS; IEA
- phactr4.S: enables, ISS; IEA

GO term: protein phosphatase 1 binding
Binding to a protein phosphatase 1.
Identifier: GO:0008157
Parent terms: is a protein phosphatase binding
